Organism: Homo sapiens
Source: Rat Genome Database disease ontology annotations
Evidence codes: IAGP association of genotype and phenotype

Genes annotated directly (2):
- CHMP2B (charged multivesicular body protein 2B): IAGP from ClinVar; IAGP from OMIM; IAGP from ClinVar PMID:16041373; 10 more
- JAGN1 (jagunal vesicle mediated transporter 1): IAGP from ClinVar PMID:25741868

Disease: frontotemporal dementia and/or amyotrophic lateral sclerosis 7
A frontotemporal dementia and/or amyotrophic lateral sclerosis that has material basis in heterozygous mutation in CHMP2B on 3p11.2.
Identifier: DOID:0111227
Synonyms: ALS17; ALS17 (FORMERLY); amyotrophic lateral sclerosis 17; AMYOTROPHIC LATERAL SCLEROSIS 17 (FORMERLY); amyotrophic lateral sclerosis type 17; CHMP2B-RELATED
Parent terms: is a Frontotemporal Dementia and/or Amyotrophic Lateral Sclerosis
